Relations of Homo sapiens C11orf16 in MSigDB transcription factor motif sets, through Pathway Commons

C11orf16 has its expression controlled by MEIS1; MYB.